gonad small
Caenorhabditis elegans, WormBase phenotype annotations

A decrease in size of the specialized tissue of the reproductive tract that produces the male or female gametes compared to control (Wormatlas).

Identifier: WBPhenotype:0001957
Parent terms: is a gonad morphology variant

Genes whose perturbation gives this phenotype (92):
- sec-23 (Protein transport protein SEC23): (RNAi) WBPaper00038381
- rps-8 (Small ribosomal subunit protein eS8): (RNAi) WBPaper00038381
- prg-1 (Piwi-like protein 1): (RNAi) WBPaper00003335
- mpk-1 (Mitogen-activated protein kinase mpk-1): (RNAi) WBPaper00031318
- chs-1 (Chitin synthase chs-1): (RNAi) WBPaper00038381
- cyb-3 (G2/mitotic-specific cyclin-B3): (RNAi) WBPaper00038381
- inx-9 (Innexin): (RNAi) WBPaper00038381
- vps-4 (vesicle-fusing ATPase): (RNAi) WBPaper00038381
- sly-1 (Sec1 family domain-containing protein 1): (RNAi) WBPaper00038381
- ned-8 (Ubiquitin-like protein NEDD8): (RNAi) WBPaper00038381
- cmd-1 (Calmodulin;EF-hand domain-containing protein): (RNAi) WBPaper00038381
- C03H5.10 (ncRNA): (RNAi) WBPaper00038381
- rbx-1 (RING-box protein 1): (RNAi) WBPaper00038381
- snr-7 (putative small nuclear ribonucleoprotein G): (RNAi) WBPaper00038381
- rpl-10a (Large ribosomal subunit protein uL1): (RNAi) WBPaper00038381
- rps-27A (Ubiquitin-like protein 1): (RNAi) WBPaper00038381
- rps-9 (Small ribosomal subunit protein uS4): (RNAi) WBPaper00038381
- fib-1 (rRNA 2'-O-methyltransferase fibrillarin): (RNAi) WBPaper00038381
- rps-19 (Small ribosomal subunit protein eS19): (RNAi) WBPaper00038381
- inx-8 (Innexin-8): (RNAi) WBPaper00038381
- his-68 (Histone H2A): (RNAi) WBPaper00038381
- fasn-1 (Fatty acid synthase): (RNAi) WBPaper00038381
- lpin-1 (LNS2/PITP domain-containing protein): (RNAi) WBPaper00038381
- rpl-17 (Large ribosomal subunit protein uL22): (RNAi) WBPaper00038381
- H06I04.8 (ncRNA): (RNAi) WBPaper00038381
- rpl-31 (Large ribosomal subunit protein eL31): (RNAi) WBPaper00038381
- csn-6 (COP9 signalosome complex subunit 6): (RNAi) WBPaper00038381
- inx-14 (Innexin-14): (RNAi) WBPaper00038381
- cdc-25.1 (M-phase inducer phosphatase cdc-25.1): (RNAi) WBPaper00038381
- C05C8.7 (mannose-6-phosphate isomerase): (RNAi) WBPaper00038381
- his-57 (Histone H2A): (RNAi) WBPaper00038381
- ostb-1 (Dolichyl-diphosphooligosaccharide--protein glycosyltransferase 48 kDa subunit): (RNAi) WBPaper00038381; (RNAi) WBPaper00045573
- copb-2 (putative coatomer subunit beta'): (RNAi) WBPaper00038381
- B0041.9 (ncRNA): (RNAi) WBPaper00038381
- rpl-4 (Large ribosomal subunit protein uL4): (RNAi) WBPaper00038381
- rpl-13 (Large ribosomal subunit protein eL13): (RNAi) WBPaper00038381
- pas-5 (Proteasome subunit alpha type-5): (RNAi) WBPaper00038381
- trcs-2 (TRansport of membrane to Cell Surface): (RNAi) WBPaper00038381
- rpl-12 (Large ribosomal subunit protein uL11): (RNAi) WBPaper00038381
- his-47 (Histone H2A): (RNAi) WBPaper00038381
- chch-3 (MICOS complex subunit MIC19): (RNAi) WBPaper00038057
- ubq-2 (Ubiquitin): (RNAi) WBPaper00038381
- vha-11 (V-type proton ATPase subunit C): (RNAi) WBPaper00038381
- rpl-19 (Large ribosomal subunit protein eL19): (RNAi) WBPaper00038381
- pas-4 (Proteasome subunit alpha type-7): (RNAi) WBPaper00038381
- stt-3 (Dolichyl-diphosphooligosaccharide--protein glycosyltransferase subunit stt-3): (RNAi) WBPaper00045573
- eif-3.I (Eukaryotic translation initiation factor 3 subunit I;Serine-threonine kinase receptor-associated protein): (RNAi) WBPaper00038381
- rike-1 (RING-type domain-containing protein): (RNAi) WBPaper00038381
- K11H12.13 (ncRNA): (RNAi) WBPaper00038381
- rps-5 (Small ribosomal subunit protein uS7): (RNAi) WBPaper00038381
- rpt-4 (putative 26S proteasome regulatory subunit 10B): (RNAi) WBPaper00038381
- rps-10 (Plectin/eS10 N-terminal domain-containing protein): (RNAi) WBPaper00038381
- Y48G8AL.7 (Origin recognition complex subunit 6): (RNAi) WBPaper00038381
- F28C6.11 (ncRNA): (RNAi) WBPaper00038381
- dpm-1 (Dolichol-phosphate mannosyltransferase subunit 1): (RNAi) WBPaper00045573
- algn-2 (Alpha-1,3/1,6-mannosyltransferase ALG2): (RNAi) WBPaper00045573
- eif-3.C (Eukaryotic translation initiation factor 3 subunit C): (RNAi) WBPaper00038381
- dad-1 (Dolichyl-diphosphooligosaccharide--protein glycosyltransferase subunit dad-1): (RNAi) WBPaper00045573
- lsm-5 (U6 snRNA-associated Sm-like protein LSm5): (RNAi) WBPaper00038381
- ran-2 (Ran GTPase-activating protein 2): (RNAi) WBPaper00038381
- snr-5 (putative small nuclear ribonucleoprotein F): (RNAi) WBPaper00038381
- ZC434.4 (Ribosomal RNA-processing protein 7 homolog): (RNAi) WBPaper00038381
- erfa-1 (Eukaryotic peptide chain release factor subunit 1): (RNAi) WBPaper00038381
- his-61 (Histone H2A): (RNAi) WBPaper00038381
- rps-7 (Small ribosomal subunit protein eS7): (RNAi) WBPaper00038381
- rab-11.1 (Ras-related protein rab-11.1): (RNAi) WBPaper00038381
- rpn-6.1 (putative 26S proteasome regulatory subunit rpn-6.1): (RNAi) WBPaper00038381
- acs-1 (Medium-chain acyl-CoA ligase ACSF2, mitochondrial): (RNAi) WBPaper00038381
- plp-1 (Transcriptional activator plp-1): (allele) WBPaper00046541
- eif-2beta (Eukaryotic translation initiation factor 2 subunit 2): (RNAi) WBPaper00038381
- algn-11 (GDP-Man:Man(3)GlcNAc(2)-PP-Dol alpha-1,2-mannosyltransferase): (RNAi) WBPaper00045573
- rps-23 (Small ribosomal subunit protein uS12): (RNAi) WBPaper00038381
- rps-20 (Small ribosomal subunit protein uS10): (RNAi) WBPaper00038381
- mog-5 (putative pre-mRNA-splicing factor ATP-dependent RNA helicase mog-5): (RNAi) WBPaper00038381
- rpl-39 (Large ribosomal subunit protein eL39): (RNAi) WBPaper00038381
- F28D1.13 (ncRNA): (RNAi) WBPaper00038381
- cdk-1 (Cyclin-dependent kinase 1): (RNAi) WBPaper00038381
- hars-1 (Histidine--tRNA ligase): (RNAi) WBPaper00038291
- copd-1 (putative coatomer subunit delta): (RNAi) WBPaper00038381
- mup-4 (Transmembrane matrix receptor MUP-4): (RNAi) WBPaper00038381
- K11H12.12 (ncRNA): (RNAi) WBPaper00038381
- rps-3A (Small ribosomal subunit protein eS1): (RNAi) WBPaper00038381
- his-65 (Histone H2A): (RNAi) WBPaper00038381
- rpl-26 (Large ribosomal subunit protein uL24): (RNAi) WBPaper00038381
- ctps-1 (CTP synthase): (RNAi) WBPaper00038381
- rps-26 (Small ribosomal subunit protein eS26): (RNAi) WBPaper00038381
- H06I04.9 (ncRNA): (RNAi) WBPaper00038381
- rpl-15 (Large ribosomal subunit protein eL15): (RNAi) WBPaper00038381
- ykt-6 (synaptobrevin family protein): (RNAi) WBPaper00045573
- rpl-23A.2 (Large ribosomal subunit protein uL23B): (RNAi) WBPaper00038381
- eef-1A.1 (Elongation factor 1-alpha): (RNAi) WBPaper00038381
- imb-3 (Importin N-terminal domain-containing protein): (RNAi) WBPaper00038381
